# MP_ABNORMAL_BILE_COMPOSITION

Organism: Mus musculus
Source: MSigDB 2026.2.Mm, Mammalian Phenotype Ontology

any alteration in the chemical make up of the greenish-yellow fluid secreted by the liver; normally contains bile acids and salts such as sodium glycocholate and sodium taurocholate as well as cholesterol, biliverdin and bilirubin, mucus, fat, lecithin, and cells and cellular debris

Members (22):
- Nr1h4 (nuclear receptor subfamily 1, group H, member 4)
- Pex2 (peroxisomal biogenesis factor 2)
- Jchain (immunoglobulin joining chain)
- Cckar (cholecystokinin A receptor)
- Acadl (acyl-Coenzyme A dehydrogenase, long-chain)
- Soat2 (sterol O-acyltransferase 2)
- Abcc2 (ATP-binding cassette, sub-family C member 2)
- Abcd3 (ATP-binding cassette, sub-family D member 3)
- Amacr (alpha-methylacyl-CoA racemase)
- Gpbar1 (G protein-coupled bile acid receptor 1)
- Cyp27a1 (cytochrome P450, family 27, subfamily a, polypeptide 1)
- Blvra (biliverdin reductase A)
- Pon3 (paraoxonase 3)
- Cyp7a1 (cytochrome P450, family 7, subfamily a, polypeptide 1)
- Apoc1 (apolipoprotein C-I)
- Stard10 (StAR related lipid transfer domain containing 10)
- Sik3 (SIK family kinase 3)
- Abcb4 (ATP-binding cassette, sub-family B member 4)
- Slc27a5 (solute carrier family 27 (fatty acid transporter), member 5)
- Slc10a2 (solute carrier family 10, member 2)
- Pctp (phosphatidylcholine transfer protein)
- Stard4 (StAR related lipid transfer domain containing 4)

Exact source: MP:0004773
